# ZNF462 (zinc finger protein 462)

Organism: Homo sapiens
Source: ChEA3 tissue library, ovary
Content: genes co-expressed with the factor in samples of this tissue

Co-expressed genes (300):
CREB5, SPN, SKIDA1, NKD2, MNT, RBM33, BAZ2A, ZNF652, NOS1, ABCB5, CHRM2, DLGAP3, CSF2RBP1, ZBTB12BP, SSX5, IGHVIV-44-1, CAMK4, LRRC74B, ALDH7A1P2, KCNC4, BTF3P4, NLRP1, MAX, TNFRSF4, TIRAP,
USP26, CHRNB1, PIK3R6, CH17-38B12.4, BNC2, CD22, SLC22A20P, RPL7L1P4, CACNA1H, GSE1, KRT72, CSNK1G1, NUS1P1, KCNJ10, LIMD2, ERMARD, GZMM, CSMD1, ANOS2P, POM121, ADRA2A, WASH5P, SEPTIN5, GGN, MMP9,
GRAP2, NHSL2, LFNG, MGRN1, KXD1, ERF, PRR12, PF4, PRDM15, POM121C, GRIA3, SDHAP2, DYRK1A, LDLRAD4, AXIN1, HLX, KLHL26, TMEM130, MPEG1, ZNF446, PHYKPL, INSYN2A, BCL11B, LDB3, JAKMIP3,
NLRC3, CTC-281F24.5, RP11-404F10.5, H2BP1, CACNA2D2, RP11-512N21.1, FRMD4A, SEPTIN3, PRKD2, MGAT3, RP11-1212A22.1, MECP2, TCF7, CD99P1, MBD5, ANO9, CCDC32, HBZP1, PLCB2, LILRA4, PAX4, TNFRSF25, SPDYE16, ZBTB46, SLC12A7,
PLXNA1, KCNT1, ANK2, RP11-12J10.3, NR2F2, MYO15B, SNED1, RASA4B, HBA2, ETV4, TRPS1, NKD1, SACK1F, BANP, PVALEF, MTND5P15, GPR146, SHFL, TMC8, COL16A1, MANF, TBX4, GRIP2, ADAMTSL2, KDM6B,
E2F3P2, TNIP3, HBA1, ICOSLG, TBC1D26, FAM78B, RP11-680G24.4, GDF1, ESCO1, CACNA1B, ZNF71, RP11-638L3.2, TSPOAP1, BGLAP, NCOR2, SLC25A42, SLC2A11, SH3TC1, AC009518.3, IGLV1-51, CHFR, NFATC1, RP11-188C12.2, MN1, SYT2,
LMTK1, EPB41L1, RP11-106M3.2, STAT5A, TLE3, PPEF1, RUNX3, COL6A2, CTDSP1, PLCH2, DSG1, PLD4, RIMS3, RNF175, IGHA1, DEPDC5, PNPLA7, C14orf132, HERC2, VEGFB, DUSP22, CLDN20, JAG2, ABHD15, TNRC6B,
RP11-90P16.1, OBSCN, GGA2, SETD1B, KCNN1, OR3A5P, CARMIL2, WNK2, KMT2E, ATXN7, MAU2, CSMD2, PSMD10P3, CICP14, CMIP, MATCAP1, TRIM46, GAS6, RUNX1, DGKA, ST8SIA1, CNKSR1, YPEL4, STAG3L3, TIGIT,
MIB2, ZFHX3, SMPD3, SCML4, GTF2H2, LCP2, SLC25A2, DOCK4, FGD5, EHMT1, TRBC1, RP11-29H23.6, TNS2, NPEPL1, SPDYE2, SLAMF8, RRP7BP, ZSWIM1, ZMIZ2, NOL4L, NLGN3, FBLN2, FAM170B, DHFR2, SLC6A2,
PKD1P1, ADGRG5, PPP5D1P, ZNF814, CCDC160, SYCE1, SPATA12, RARRES2P7, TP53I11, GNG13, TNFRSF21, NCOA6, FOXK1, TEKTL1, KLHL8, PNMA3, MUC5B, DTX2P1, INKA1, HHIPL1, CCDC88C, NANOGP9, GOLGA2, CD72, IRF2,
DOK7, AKNA, FCMR, GLRA4, TRRAP, HIVEP3, PRKCB, TP73, TBC1D22A, TBC1D17, ASH1L, COL6A1, EXD3, PPP1R13B, LRFN3, RP11-293D9.2, LA16C-60G3.7, MTCL2, ZNF746, ITGB4, PLXNB2, ZBTB45, GAK, CTBP1, AC091813.2,
LRRC3B, AHDC1, AGAP6, UNC5B, MICALL2, TMEM127, CLIP3, KLF13, PIGL, RBM38, FIZ1, NFATC2, FARS2, NOTCH1, TIFAB, GABRE, DGKQ, STAB1, DEGS2, MLYCD, L3MBTL1, VWF, UTP3, RP11-413E6.2, RCBTB2
